CAPAN-2
Homo sapiens, Harmonizome dataset COSMIC Cell Line Gene Mutation Profiles

Set type: cell line
Association: gene-cell line associations by mutation of gene in cell line
Measurement: gene mutation by data aggregation

Genes (233):
ABCC11, ABL1, ADCY6, ADGRB2, ADHFE1, AHNAK, AIM2, ALAD, ALMS1, AMBN, ANKRD1, ARHGEF5, ARMC9, ASTN1, ASTN2, ASXL3, ATP10B, AUP1, BRCA1, BRD3, CAD, CARF, CATSPER3, CCDC102B, CCDC22,
CD84, CDH17, CELA3B, CHD2, CHST11, CLEC7A, CLSTN1, CNR2, CNTNAP5, COL22A1, CPAMD8, CRIPAK, CTDSPL, CUBN, CYP26C1, CYP4F11, DAPP1, DCTN1, DDX19B, DENND6B, DNAH11, DNAJC21, DNAJC5B, DNASE1L3, DZIP1L,
ECPAS, EGFL7, EGFL8, EIF4E2, EPS8L3, ESS2, FANCC, FAT4, FBN2, FBXL6, FBXO17, FBXO34, FER1L6, FKBP15, FNDC3A, FPGS, FSCB, GALNT16, GAS7, GDPD4, GHITM, GLB1L3, GLDC, GNAO1, GOLGB1,
GPR171, GRIA1, HAND1, HECW1, HELZ, HHIPL2, HKDC1, HOXD1, ILDR2, INSL6, INTS5, IQGAP3, IRF6, ITGB1, ITIH1, ITPR3, KANK1, KIAA1614, KLF12, KPTN, KRAS, KRT24, LINGO1, LPAR6, LRFN1,
LRRC4, LRRK2, LZTS3, MAB21L3, MACC1, MAGEB1, MAGEB3, MAML2, MBLAC2, MCM3AP, MCM9, MMS19, MTRR, MUC12, MUC16, MUC21, MUC4, MYBPC2, MYH2, MYO9B, NCOA2, NISCH, NKD2, NOTCH1, NR3C2,
NSUN5, NTRK3, NUTM2G, OFCC1, OPRM1, OR2AJ1, OR5D13, OTUD4P1, PABPC3, PAK3, PAOX, PCDH10, PCDHB13, PCNT, PCOLCE2, PDLIM5, PEX11A, PGLYRP4, PHACTR3, PIGF, PIK3R5, PLA2G4A, PLXNA2, PPOX, PPP1R13B,
PREX1, PSMA3, PTPRH, RAI14, RANBP17, RANBP9, RASAL2, RASGRP3, RASSF7, RBM47, RERE, RFLNB, RGMB, RGPD4, RIMS2, RMI2, RNF25, RNF43, RNMT, RORA, RP1, RRBP1, SACS, SEPTIN14, SERPINA4,
SERPINB8, SGSM3, SIN3B, SIX6, SKI, SLC22A5, SLC25A48, SLC45A4, SLC4A9, SPON1, SPTA1, SRCAP, STK11IP, STX6, SUCLA2, SV2A, SYT14, TACC3, TBC1D22B, TCERG1L, TCHH, TGFB2, TGFBR3, TM9SF2, TMEM106C,
TMEM132E, TMX3, TNN, TNRC6C, TNS1, TOPBP1, TP53, TPR, TPTE2, TSPAN4, TTC27, TVP23A, ULK2, USP34, VIL1, WDR59, WRAP53, ZFHX2, ZNF100, ZNF142, ZNF234, ZNF273, ZNF324B, ZNF442, ZNF479,
ZNF500, ZNF511, ZNF613, ZNF703, ZNF8, ZNF813, ZNF831, ZNFX1
